# pontocerebellar hypoplasia type 5

Organism: Drosophila melanogaster
Source: Alliance of Genome Resources disease annotations
Evidence codes: IEA electronic annotation

A pontocerebellar hypoplasia that is characterized by severe olivopontocerebellar hypoplasia and degeneration leading to early lethality, has material basis in autosomal recessive inheritance of mutation in the TSEN54 gene.

Associated genes (1):
- Tsen54 (tRNA splicing endonuclease subunit 54): implicated via orthology, IEA based on TSEN54 (Hsa)

Identifier: DOID:0060274
Synonyms: fetal-onset olivopontocerebellar hypoplasia; PCH5
Parent terms: is a pontocerebellar hypoplasia
